Organism: Homo sapiens
Source: Harmonizome dataset CCLE Cell Line Gene CNV Profiles
Set type: cell line
Association: gene-cell line associations by copy number variation of gene across cell lines
Measurement: copy number variation by microarray

High copy number (20):
- GCSHP3 (GCSH pseudogene 3)
- FYCO1 (FYVE and coiled-coil domain autophagy adaptor 1)
- ROBO2 (roundabout guidance receptor 2)
- NOMO3 (NODAL modulator 3)
- LCLAT1 (lysocardiolipin acyltransferase 1)
- CCDC60 (coiled-coil domain containing 60)
- LOC440704
- GOLGA8A (golgin A8 family member A)
- MIR1233-2 (microRNA 1233-2)
- MIR1233-1 (microRNA 1233-1)
- SP140L (SP140 like nuclear body protein)
- CYFIP1 (cytoplasmic FMR1 interacting protein 1)
- PDGFRL (platelet derived growth factor receptor like)
- TUBGCP5 (tubulin gamma complex component 5)
- LOC283683 (uncharacterized LOC283683)
- NIPA2 (NIPA magnesium transporter 2)
- NIPA1 (NIPA magnesium transporter 1)
- RGPD4-DT (RGPD4 divergent transcript)
- WHAMMP3 (WHAMM pseudogene 3)
- GOLGA6L1 (golgin A6 family like 1)

Low copy number (383):
BAZ1B, SEMA3A, CHST1, OXTR, NIPAL2, STON1-GTF2A1L, GTF2A1L, RFTN1, NBPF4, WDR47, MKRN1, NDUFB2, ADCK2, NDUFB2-AS1, PRSS37, OR9A4, CLEC5A, MRPS33, KDM7A, KDM7A-DT, HSPG2, LINC01000, CLEC2L, KLRG2, FMC1,
IFT56, ZC3HAV1L, TMEM213, LUC7L2, FMC1-LUC7L2, LOC100129148, ZC3HAV1, TRIM24, MIR4468, AKR1D1, MIR490, OR2F2, OR2F1, OR6B1, SVOPL, PODXL, DENND2A, SLC37A3, WEE2, DENND11, WEE2-AS1, SSBP1, TAS2R3, TAS2R4, TAS2R5,
TAS2R38, MOXD2P, OR2A5, FAM131B, ZYX, OR6W1P, OR6V1, SOFU1, KEL, TRPV5, OR9A2, EPHB6, TAS2R40, TMEM139, CASP2, GSTK1, CLCN1, OR2A25, OR2A2, OR2A12, OR2A14, CIMAP2, PRSS58, TAS2R60, TAS2R41,
ARHGEF34P, OR2A7, EPHA1, KIAA1549, ZNF429, UBN2, AKR1B1, ATP6V0A4, MTPN, LUZP6, SEMA5A, CYREN, TMEM140, CALD1, BPGM, AKR1B15, AKR1B10, ZAN, LOC100130880, CREB3L2, AGK, FAM180A, LOC93432, TRPV6, CPNE5,
STRA8, FLJ40288, NOBOX, WDR91, R3HDM1, AGBL3, SLC35B4, GARIN1A, KCP, ATP6V1F, LOC100130705, RNA5SP244, MIR96, MIR183, MIR182, SMKR1, UBE2H, IRF5, CALU, OPN1SW, CCDC136, NRF1, PTN, RAB19, ZZEF1,
STMP1, CYP4F30P, NME7, MESTIT1, CEP41, MEST, MIR335, CPA1, KLF14, CPA2, KLHDC10, SSMEM1, TMEM209, TSGA13, CPA5, COPG2, MIR29B1, MIR29A, WASF1, CTAGE6, MIR5707, HIPK2, RAMP1, MIR595, SMO,
TSPAN33, LOC407835, TNPO3, TPI1P2, REPIN1, ZNF775, RARRES2, LOC728743, LINC00996, LRRC61, ZBED10P, GIMAP8, GIMAP7, ARHGEF5, GIMAP4, GIMAP6, GIMAP1, GIMAP1-GIMAP5, GIMAP5, GIMAP2, TMEM176B, TMEM176A, KCNH2, ABCB8, ASIC3,
TMUB1, SLC13A4, CFC1, CPA4, ZC3HC1, HYAL4, HYAL6P, TMEM229A, LMOD2, ASB15, SPAM1, NDUFA5, TAS2R16, GBX1, ASB10, PRKAG2-AS1, FABP5P3, LINC01003, MIR3907, CRYGN, WDR86-AS1, WDR86, RHEB, SMARCD3, MIR671,
ABCF2, CHPF2, ZNF786, ZNF425, ZNF398, KRABD3, ZNF467, SSPOP, FEZF1, FEZF1-AS1, ST7-AS1, ST7-OT3, ST7-OT4, WNT2, ASZ1, CAPZA2, ZNF746, ZNF777, ZNF783, ZNF212, INSIG1, STRIP2, DGKI, ST6GALNAC3, TAS2R39,
PIP, CNPY1, AHCYL2, SHH, PAXIP1-DT, HTR5A-AS1, ACTR3C, ANKRD7, LOC349160, FASTK, AOC1, FLNC, PARP12, WASL, IQUB, XRCC2, LOC154872, NUB1, C7orf33, ZNF282, CHRM2, RNF148, RNF133, SLC13A1, ST7-AS2,
LINC00689, CFTR, EN2, LOC155060, WNT16, PAXIP1, PAXIP1-AS2, LOC285889, BRAF, ESYT2, RNF32, RNF32-DT, HTR5A, LINC00244, PDIA4, METTL2B, HILPDA, GALNT11, CNOT4, CTTNBP2, IMPDH1, PRRT4, RBM28, MGC27345, MNX1-AS1,
MNX1, MIR153-2, TBXAS1, ACTR3B, CPED1, ING3, AGAP3, DYNC2I1, ZNF767P, LEP, CAV2, CAV1, SSBP2, TSPAN12, UBE2K, USP33, LMBR1, PTPRZ1, LINC-PINT, ACOXL, GCC1, PAX4, ARF5, FSCN3, LRRC4,
SND1-IT1, LRGUK, ETV6, SLC4A2, CDK5, ATG9B, UBE3C, TPK1, FOXP1, NOM1, POT1, TES, GPR37, MIR593, MIR129-1, AASS, ZNF800, MIR592, DNAJB6, MDFIC, NUP205, MIR548F4, CUL1, CADPS2, GARIN1B,
CHCHD3, EIPR1, METTL24, GALNTL5, WWOX, TMEM168, LSMEM1, SMIM30, GPR85, MIR3666, KMT2C, EIF3IP1, LOC646762, MKLN1, KRAS, ATP6V0E2, IFRD1, SND1, NCAPG2, AGBL1, CTAGE15, ZNF862, ATP6V0E2-AS1, BIN1, ST7,
ARHGEF35, EZH2, RBM33, LOC100506585, KCND2, PPP1R3A, FOXP2, ZNF490, EPHA1-AS1, LSM8, FAM3C, TCAF1, ZNF277, SAMTOR, TCAF2, LOC154761, PRKAG2, TFEC, VIPR2, INPP4B, ANKK1, NCAM1-AS1, TMPRSS5, TMC1, MIR4301,
CLDN25, MET, TTC12, HTR3A, ZW10, USP28, HTR3B, EXOC4

Gene set: HUNS1
disease: hybridoma fusion partner (Cell Line Ontology, CLO_0004298)
